Organism: Aspergillus nidulans FGSC A4
Source: Gene Ontology annotations
Aspect: molecular function
Evidence codes: IBA biological aspect of ancestor; IEA electronic annotation

Genes annotated directly (1):
- ANIA_05725 (alpha-1,2-mannosyltransferase ALG11): enables, IBA; IEA

GO term: GDP-Man:Man(3)GlcNAc(2)-PP-Dol alpha-1,2-mannosyltransferase activity
Catalysis of the reaction: an alpha-D-Man-(1->3)-[alpha-D-Man-(1->6)]-beta-D-Man-(1->4)-beta-D-GlcNAc-(1->4)-alpha-D-GlcNAc-diphospho-di-trans,poly-cis-dolichol + 2 GDP-alpha-D-mannose = an alpha-D-Man-(1->2)-alpha-D-Man-(1->2)-alpha-D-Man-(1->3)-[alpha-D-Man-(1->6)]-beta-D-Man-(1->4)-beta-D-GlcNAc-(1->4)-alpha-D-GlcNAc-diphospho-di-trans,poly-cis-dolichol + 2 GDP + 2 H+.
Identifier: GO:0004377
Parent terms: is a alpha-1,2-mannosyltransferase activity; is a GlcNAc(2)-PP-Dol mannosyltransferase activity
